GO term: circadian temperature homeostasis
Species: Bos taurus
Database: Gene Ontology annotations
Description: Any homeostatic process in which an organism modulates its internal body temperature at different values with a regularity of approximately 24 hours.
Identifier: GO:0060086
Synonyms: circadian thermoregulation
Parent terms: is a temperature homeostasis; is a circadian rhythm
Aspect: biological process
Evidence codes: IEA electronic annotation; ISS sequence or structural similarity

Genes annotated directly (3):
- EGR1 (early growth response 1): involved in, ISS
- NR1D1 (nuclear receptor subfamily 1 group D member 1): involved in, ISS
- TNFRSF11A (TNF receptor superfamily member 11a): involved in, IEA
